establishment or maintenance of cell polarity regulating cell shape
Escherichia coli K-12, Gene Ontology annotations

Any cellular process that results in the specification, formation or maintenance of a polarized intracellular organization or cell growth patterns that regulate the shape of a cell.

Identifier: GO:0071963
Parent terms: is a establishment or maintenance of cell polarity; is a regulation of cell shape
Aspect: biological process
Evidence codes: IGI genetic interaction; IMP mutant phenotype

Genes annotated directly (1):
- mreC (cell shape determining protein MreC): involved in, IMP PMID:15612918; IGI with UniProtKB:Q01465, UniProtKB:Q01467 PMID:2687239
